Relations of Homo sapiens PKN1 in curated interaction databases, through Pathway Commons

PKN1 interacts with ACTN1 (BioGRID/HPRD) [PMID 11802708]; ADAMTSL4 (IntAct/BioGRID) [PMID 32296183]; AEN (IntAct/BioGRID) [PMID 28514442]; AKAP8L (IntAct) [PMID 32296183]; AKAP9 (IntAct/BioGRID/HPRD) [PMID 10358086, 32296183]; AKT1 (IntAct/DIP) [PMID 23223530]; APBB1 (IntAct) [PMID 24284412]; APP (IntAct) [PMID 32814053]; AR (DIP) [PMID 20228790]; ARHGAP10 (HPRD) [PMID 11432776]; ARHGAP26 (HPRD) [PMID 11432776]; ARL10 (BioGRID) [PMID 35844135]; ARSA (IntAct/BioGRID) [PMID 32296183]; ASH2L (BioGRID) [PMID 24793694]; ATG3 (BioGRID) [PMID 35831314]; BASP1 (BioGRID) [PMID 35831314]; BECN1 (IntAct) [PMID 32814053]; BLZF1 (IntAct/BioGRID) [PMID 32296183]; BUD23 (BioGRID) [PMID 21988832]; C2orf15 (IntAct) [PMID 32814053]; CASP3 (BioGRID/HPRD) [PMID 9751706]; CCDC103 (IntAct/BioGRID) [PMID 32296183]; CCDC136 (BioGRID) [PMID 32296183]; CCDC138 (IntAct/BioGRID) [PMID 32296183]; CCDC85B (IntAct/BioGRID/HPRD) [PMID 16189514].
PKN1 interacts with CCNF (BioGRID) [PMID 36114006]; CCNJL (IntAct) [PMID 32814053]; CCNT2 (BioGRID/HPRD) [PMID 16331689]; CD44 (HPRD) [PMID 15123640]; CD81 (BioGRID) [PMID 23463506]; CDC25C (BioGRID/HPRD) [PMID 15791647]; CDR2 (IntAct/BioGRID/HPRD) [PMID 9637778, 25416956, 32296183]; CEP57 (IntAct/BioGRID) [PMID 32296183]; CEP57L1 (IntAct/BioGRID) [PMID 25416956]; CEP70 (IntAct/BioGRID) [PMID 32296183]; CERS6 (BioGRID) [PMID 33961781]; CFTR (IntAct) [PMID 36012204]; COG6 (IntAct/BioGRID) [PMID 28514442, 33961781]; CTNNB1 (BioGRID) [PMID 36736316]; CYSRT1 (IntAct/BioGRID) [PMID 32296183]; DISC1 (IntAct/BioGRID) [PMID 32296183]; DYDC1 (IntAct/BioGRID) [PMID 32296183]; EEF1G (IntAct) [PMID 32814053]; EIF3F (IntAct/BioGRID) [PMID 32296183]; FBXO32 (BioGRID) [PMID 33462405]; FUOM (IntAct/BioGRID) [PMID 28514442, 33961781]; GABPB1 (IntAct) [PMID 32814053]; GOLGA2 (IntAct/BioGRID) [PMID 25416956, 32296183]; GOLGA6L9 (IntAct/BioGRID) [PMID 32296183]; H3C13 (BioGRID) [PMID 18066052].
PKN1 interacts with H3C14 (BioGRID) [PMID 18066052]; H3C15 (BioGRID) [PMID 18066052]; HAP1 (IntAct/BioGRID) [PMID 32296183]; HAUS1 (IntAct/BioGRID) [PMID 32296183]; HDAC5 (BioGRID) [PMID 20188095]; HNRNPL (BioGRID) [PMID 28611215]; HOMER3 (IntAct/BioGRID) [PMID 21516116, 25416956, 32296183]; HSF2BP (IntAct/BioGRID) [PMID 32296183]; HSP90AA1 (BioGRID) [PMID 22939624]; HSP90AB1 (IntAct) [PMID 22939624]; IKZF3 (IntAct) [PMID 32296183]; INHBB (BioGRID) [PMID 33961781]; INSYN1 (BioGRID) [PMID 33961781]; INTS11 (IntAct/BioGRID) [PMID 32296183]; KBTBD8 (IntAct/BioGRID) [PMID 26399832, 29999490, 30190310]; KCNK3 (IntAct) [PMID 36012204]; KCTD17 (IntAct) [PMID 32814053]; KDM1A (IntAct/DIP) [PMID 20228790]; KIAA1328 (IntAct/BioGRID) [PMID 32296183]; KMT2A (BioGRID) [PMID 24793694]; KRT15 (IntAct/BioGRID) [PMID 25416956]; KRT16 (IntAct/BioGRID) [PMID 32296183]; KRT19 (IntAct/BioGRID) [PMID 32296183]; KRT31 (IntAct/BioGRID) [PMID 25416956, 32296183]; KRT34 (IntAct/BioGRID) [PMID 32296183].
PKN1 interacts with KRT35 (IntAct/BioGRID) [PMID 32296183]; KRT36 (IntAct/BioGRID) [PMID 32296183]; KRT37 (IntAct/BioGRID) [PMID 32296183]; LRRC61 (IntAct/BioGRID) [PMID 32296183]; MAGEA10 (IntAct/BioGRID) [PMID 26186194, 28514442, 33961781]; MAP2K3 (IntAct/BioGRID) [PMID 12761180]; MAP2K6 (IntAct/BioGRID/HPRD) [PMID 12761180]; MAP3K20 (IntAct/BioGRID) [PMID 12761180, 35831314]; MAPK11 (BioGRID) [PMID 12761180]; MAPK12 (IntAct/BioGRID/HPRD) [PMID 12761180]; MAPK14 (IntAct/BioGRID) [PMID 12761180, 35831314]; MAPK9 (BioGRID) [PMID 22939629]; MAPT (BioGRID/HPRD) [PMID 9546672, 11104762]; MARCKS (BioGRID/HPRD) [PMID 8557118, 11930178]; MAX (BIND) [PMID 12808131]; MBP (BioGRID) [PMID 15791647]; MID1 (IntAct/BioGRID) [PMID 25416956]; MID2 (IntAct/BioGRID) [PMID 32296183]; MIER1 (IntAct) [PMID 32814053]; MIPOL1 (IntAct/BioGRID) [PMID 32296183]; MKRN3 (IntAct/BioGRID) [PMID 32296183]; MTDH (BioGRID) [PMID 22199357]; MTUS2 (IntAct/BioGRID) [PMID 32296183]; NEFH (BioGRID/HPRD) [PMID 8621664]; NEFL (IntAct/BioGRID/HPRD) [PMID 8621664, 32296183].
PKN1 interacts with NEUROD2 (BioGRID/HPRD) [PMID 10640683]; NTRK1 (BioGRID) [PMID 25921289]; NUP85 (BioGRID) [PMID 35271311]; PA2G4 (BioGRID) [PMID 19037095]; PCBP1 (BioGRID) [PMID 35102251]; PDK1 (BioGRID) [PMID 10753910]; PDPK1 (BioGRID/HPRD) [PMID 10764742]; PICK1 (IntAct/BioGRID) [PMID 32296183]; PKN2 (BioGRID) [PMID 35271311]; PLAGL2 (BioGRID) [PMID 33961781]; PLAUR (IntAct/BioGRID) [PMID 26186194, 28514442, 33961781]; PLD1 (BioGRID/HPRD) [PMID 11259428]; PLEKHA4 (BioGRID) [PMID 31091453]; PNMA1 (IntAct/BioGRID) [PMID 32296183]; POU6F2 (IntAct/BioGRID) [PMID 32296183]; PPM1A (BioGRID) [PMID 26344197]; PPM1G (BioGRID) [PMID 26344197]; PRKCB (IntAct/DIP) [PMID 20228790]; PRKN (BioGRID) [PMID 35256949, 35509820]; PSMB4 (IntAct/BioGRID) [PMID 32296183]; RAB3IP (IntAct/BioGRID) [PMID 32296183]; RAC1 (IntAct) [PMID 18006505]; RB1CC1 (BioGRID) [PMID 35271311]; RBBP5 (BioGRID) [PMID 24793694]; RHEX (IntAct/BioGRID) [PMID 26186194, 28514442, 33961781].
PKN1 interacts with RHOA (IntAct/BioGRID/HPRD) [PMID 9446575, 9535835, 10619026, 12773565, 31871319]; RHOB (BioGRID) [PMID 31871319, 34079125, 34187934]; RIGI (BioGRID) [PMID 32513696]; RNF40 (BioGRID) [PMID 35271311]; S100A2 (BioGRID) [PMID 33961781]; SERTAD3 (IntAct/BioGRID) [PMID 32296183]; SLC39A7 (BioGRID) [PMID 33961781]; SLIRP (BioGRID) [PMID 33961781]; SMAD4 (BioGRID) [PMID 31932471]; SMYD3 (IntAct/BioGRID) [PMID 32296183]; SPAG5 (IntAct/BioGRID) [PMID 32296183]; SPRR2D (IntAct/BioGRID) [PMID 21900206]; SSX2IP (IntAct/BioGRID) [PMID 25416956]; STMN3 (IntAct) [PMID 32296183]; STX11 (IntAct/BioGRID) [PMID 32296183]; SYCE3 (IntAct/BioGRID) [PMID 32296183]; THAP3 (IntAct) [PMID 32814053]; TIPARP (BioGRID) [PMID 35439318]; TNFRSF1B (BioGRID) [PMID 18429822]; TOM1L1 (BioGRID) [PMID 22939629]; TOP3B (BioGRID) [PMID 35748872]; TRAF1 (IntAct/BioGRID) [PMID 18429822, 32296183]; TRAF2 (IntAct/BioGRID/HPRD) [PMID 14741690, 32296183]; TRIM27 (IntAct/BioGRID) [PMID 32296183, 33251042]; TRIM67 (BioGRID) [PMID 36215168].
PKN1 interacts with TSGA10 (IntAct/BioGRID) [PMID 32296183]; TUBA1A (BioGRID) [PMID 12716939]; TUBB (BioGRID) [PMID 12716939]; UBE2D3 (IntAct) [PMID 20133640]; UBR2 (IntAct/BioGRID) [PMID 32296183]; USHBP1 (IntAct/BioGRID) [PMID 32296183]; VIM (IntAct/BioGRID/HPRD) [PMID 9175763, 25416956]; WDR5 (BioGRID) [PMID 24793694]; WHAMMP3 (BioGRID) [PMID 33961781]; ZFAND6 (HPRD) [PMID 11054541]; ZFP90 (IntAct) [PMID 32296183]; ZNF232 (IntAct) [PMID 32814053]; ZNF282 (IntAct/BioGRID) [PMID 21900206]; ZNF488 (IntAct) [PMID 32814053]; ZNF581 (IntAct) [PMID 32814053]; ZRANB1 (IntAct/BioGRID) [PMID 32296183].
PKN1 is in a complex with AKAP13 (CORUM) [PMID 21224381]; MAP2K3 (CORUM) [PMID 21224381]; MAP3K20 (CORUM) [PMID 21224381]; MAPK14 (CORUM) [PMID 21224381].